Gene list: regulation of mesodermal cell differentiation (GO:1905770)
Species: Caenorhabditis elegans
Database: WormEnrichr library Coexpression Predicted GO Biological Process 2018
Set type: genes predicted for the term from their co-expression with genes already linked to it

Genes (156):
abl-1, aex-3, afd-1, ags-3, ajm-1, alg-1, apa-2, apl-1, asd-2, atg-2, bug-1, C17H11.6, C18B12.4, C24A8.6, cam-1, camt-1, cbp-1, cdh-3, cdh-4, ced-11, ceh-20, ceh-27, ceh-6, cfz-2, chd-3,
cls-3, cnt-2, coh-1, crb-1, cst-1, cst-2, daf-1, daf-19, daf-3, dct-1, ddr-1, dep-1, dgn-1, dlg-1, dpy-22, dpy-23, dpy-27, dsh-1, dys-1, ebax-1, efn-2, egl-19, egl-27, egl-30, egl-44,
elks-1, elt-6, epc-1, epg-7, F14B4.1, F47G4.4, frm-2, frm-3, gap-2, gei-4, gid-2, gldi-4, grdn-1, ham-2, hda-4, hlb-1, hlh-30, hmr-1, hst-3.2, ina-1, ist-1, jac-1, jmjd-3.1, kal-1, kin-20,
klc-2, kpc-1, ksr-1, ldb-1, let-19, let-526, lgl-1, lin-17, lin-39, lin-59, lin-66, lit-1, lrch-1, lrk-1, lrp-2, mab-20, madd-2, magi-1, marc-4, mbk-2, mec-8, mig-10, mig-15, mml-1, myrf-2,
nhr-25, nlg-1, nsy-1, pac-1, peli-1, pha-4, pkn-1, plr-1, plx-2, pqn-80, pros-1, pry-1, ptp-3, ptrn-1, puf-9, rei-2, rgl-1, rgs-1, rpm-1, sax-3, sdc-3, sdn-1, sem-4, shn-1, sli-1,
smp-1, snf-1, snx-27, sor-1, spat-3, spc-1, sup-12, sup-26, sup-37, syd-2, syg-2, ten-1, tlp-1, toca-1, tol-1, ttx-1, uig-1, unc-44, unc-5, unc-51, unc-6, unc-70, unc-73, unc-83, unc-84,
vab-3, vav-1, Y67D8C.9, zag-1, zfp-1, zoo-1
